Disease: terminal osseous dysplasia
Species: Danio rerio
Database: Alliance of Genome Resources disease annotations
Description: A syndrome characterized by skeletal dysplasia of the limbs, pigmentary defects of the skin, and recurrent digital fibroma during infancy that has material basis in heterozygous mutation in the FLNA gene on chromosome Xq28.
Identifier: DOID:0112149
Synonyms: digital osseous dysplasia with facial pigmentary defects and multiple frenula; ODPD; ODPF; ODPF syndrome; terminal osseous dysplasia and pigmentary defects; terminal osseous dysplasia-pigmentary defects syndrome
Parent terms: is a X-linked monogenic disease; is a autosomal dominant disease; is a pigmentation disease; is a syndrome; is a osteochondrodysplasia; is a Congenital Foot Deformities; is a Congenital Hand Deformities
Evidence codes: IEA electronic annotation

Associated genes (1):
- flna (filamin A, alpha (actin binding protein 280)): implicated via orthology, IEA based on FLNA (Hsa)
